Organism: Homo sapiens
Source: Enrichr library DisGeNET
Set type: genes associated with a disease
Resource: https://www.disgenet.org

Genes (177):
NF1, MTHFR, FLT4, CTSG, PIK3R2, PKD1, PIK3CA, OLR1, NRP1, UGT1A1, NPR3, RTTN, RBBP8, RNF213, PON1, EDN1, GNAQ, ADGRG1, HMOX1, SMARCAL1, TGFB2, GSTO1, IL1RN, PDCD10, CX3CR1,
MYMY1, LPL, TGFBR1, MYMY3, CRB1, LPA, HLA-DQB1, MEF2C, FGA, BTK, LAMB1, CRP, COL4A1, REN, LAMC3, APOA1, SMAD3, OCLN, THBD, NIN, ABCA1, IL1A, CCM2, FGB, DCX,
TUBB2A, NPPA, ADA2, PTEN, ARX, CCND1, SERPINA3, COL3A1, AGTR1, VPS51, TUBB3, CYBA, TRAIP, CPAP, ACTA2, SAMHD1, PCSK9, PKD2, BCHE, LARGE1, ELN, LIPC, SPP1, ANGPT2, IL1B,
ACVRL1, AGT, MMP9, HP, MMP3, TNFRSF11B, GDF2, FLVCR2, TUBA8, PTGS2, GLMN, DECR1, CHDH, ANIB1, CYP46A1, JAG1, MTRR, F13A1, HLA-B, LDLR, TGFBR2, NOS3, TTR, SRPX2, VCAM1,
VLDLR, DNA2, POMGNT1, SORL1, SMAD4, CEP152, MMP1, SELE, SELP, CD14, TEK, RETN, F7, NDE1, HSP90B1, OPHN1, RELN, SAMD9, ATP7A, CEP63, SELENOS, ENG, SERPINE1, HPSE, TNFSF4,
APOB, LYPD4, PCNT, NOTCH3, STAMBP, NOS1, BRCC3, HGF, PRH1, FABP2, TUBA1A, HLA-DRB1, ATP6AP2, CST3, TUBB2B, PECAM1, ECE1, MT-CO2, APOE, APOA4, FOXF1, ANTXR1, FBN1, HBB, KLK4,
SELPLG, TCN2, ACE, NANOS3, RASA1, POMT1, THSD1, F2, LTC4S, COL4A2, PLAU, WDR62, PRH2, HTRA1, SLC2A10, NOS2, JPH3, KRIT1, GLA, PAFAH1B1, IL10, APP, PLG, CYP2C9, POMT2,
TUBG1, ABCC6

Gene set: Cerebrovascular Disorders
